microRNA set: C1QBP
Species: Homo sapiens
Database: miEAA, NPInter mature

microRNAs (64):
- hsa-miR-410-3p
- hsa-miR-668-3p
- hsa-miR-20b-3p
- hsa-miR-361-3p
- hsa-miR-100-5p
- hsa-miR-299-3p
- hsa-miR-4429
- hsa-miR-580-3p
- hsa-miR-1265
- hsa-miR-9-3p
- hsa-miR-143-3p
- hsa-miR-330-3p
- hsa-miR-378c
- hsa-miR-146a-3p
- hsa-miR-320d
- hsa-miR-3161
- hsa-miR-548c-3p
- hsa-miR-455-3p
- hsa-miR-3148
- hsa-miR-1255b-5p
- hsa-miR-32-3p
- hsa-miR-1255a
- hsa-miR-146b-3p
- hsa-miR-370-3p
- hsa-miR-30b-3p
- hsa-miR-4251
- hsa-miR-374a-3p
- hsa-miR-615-3p
- hsa-miR-513a-3p
- hsa-miR-570-3p
- hsa-miR-526b-3p
- hsa-miR-519d-3p
- hsa-miR-877-3p
- hsa-miR-378a-5p
- hsa-miR-670-5p
- hsa-miR-374b-3p
- hsa-miR-607
- hsa-miR-193b-3p
- hsa-miR-589-3p
- hsa-miR-106a-3p
- hsa-miR-193a-3p
- hsa-miR-93-3p
- hsa-miR-6088
- hsa-miR-651-5p
- hsa-miR-217-5p
- hsa-miR-548o-3p
- hsa-miR-301a-3p
- hsa-miR-4282
- hsa-miR-632
- hsa-miR-494-3p
- hsa-miR-135b-5p
- hsa-miR-4770
- hsa-miR-320c
- hsa-miR-106b-3p
- hsa-miR-3121-3p
- hsa-miR-548s
- hsa-miR-3143
- hsa-miR-369-3p
- hsa-miR-543
- hsa-miR-384
- hsa-miR-320b
- hsa-miR-374c-5p
- hsa-miR-1323
- hsa-miR-1258
